# Leishmania donovani disease

Organism: Homo sapiens
Source: DisGeNET, all sources
Class: Disease or Syndrome

Score below 0.1, mostly text-mined (16):
IL4, CD19, GLB1, GLUL, HSPA4, IFNG, IL2, IL2RA, IL10, ISG20, NRAS, SAG, SLC6A3, MON2, FOXP3, MIR30A

UMLS: C0857306
